GO term: Prp19 complex
Species: Mus musculus
Database: Gene Ontology annotations
Description: A protein complex consisting of Prp19 and associated proteins that is involved in the transition from the precatalytic spliceosome to the activated form that catalyzes step 1 of splicing, and which remains associated with the spliceosome through the second catalytic step. It is widely conserved, found in both yeast and mammals, though the exact composition varies. In S. cerevisiae, it contains Prp19p, Ntc20p, Snt309p, Isy1p, Syf2p, Cwc2p, Prp46p, Clf1p, Cef1p, and Syf1p.
Identifier: GO:0000974
Parent terms: is a protein-containing complex
Aspect: cellular component
Evidence codes: IBA biological aspect of ancestor; IEA electronic annotation; IMP mutant phenotype; ISO sequence orthology; ISS sequence or structural similarity

Genes annotated directly (11):
- Bcas2 (BCAS2 pre-mRNA processing factor): part of, IMP PMID:34972250; ISS; IBA; IEA; 1 more
- Cdc5l (cell division cycle 5-like): part of, IEA; ISS; IBA; ISO
- Cdc5lrt8 (cell division cycle 5 like, retrotransposed 8): part of, IEA; IBA; ISO
- Cdc5lrt9 (cell division cycle 5 like, retrotransposed 9): part of, IEA; IBA; ISO
- Ctnnbl1 (catenin, beta like 1): part of, ISS; IBA; IEA; ISO
- Cwc15 (CWC15 spliceosome-associated protein): part of, IEA; ISO
- Hspa8 (heat shock protein family A (Hsp70) member 8): part of, ISS; ISO
- Plrg1 (pleiotropic regulator 1): part of, IBA; IEA; ISO
- Polr2a (polymerase (RNA) II (DNA directed) polypeptide A): colocalizes with, ISS; ISO
- Prpf19 (pre-mRNA processing factor 19): part of, IEA; ISS; IBA; ISO
- U2af2 (U2 small nuclear ribonucleoprotein auxiliary factor (U2AF) 2): colocalizes with, ISS; ISO

Genes annotated directly: part of, IBA (5):
- Crnkl1 (crooked neck pre-mRNA splicing factor 1)
- Isy1 (spliceosome associated protein)
- Rbm22 (RNA binding motif protein 22)
- Syf2 (SYF2 homolog, RNA splicing factor (S. cerevisiae))
- Xab2 (XPA binding protein 2)
